Organism: Mus musculus
Source: Mouse Genome Informatics, Mammalian Phenotype annotations of single-gene genotypes

Genes whose perturbation gives this phenotype (1):
- Plat (plasminogen activator, tissue): Plat<tm1Mlg>/Plat<tm1Mlg> PMID:15451307

Phenotype: decreased susceptibility to induced retina damage
reduced or absent pathological changes in the retina due to chemical or mechanical agents
Identifier: MP:0003455
Synonyms: decreased susceptibility to induced retinal damage; increased resistance to induced retina damage; increased resistance to induced retinal damage
Parent terms: is a abnormal retina morphology
